# Bladder_Ying-Hao02_30genes

Organism: Homo sapiens
Source: GeneSigDB
Tissue: Bladder
Study organism: Human
Platform: Custom cDNA Array
Source paper: PMID 12644218, Table11

Table 1. List of differentially expressed genes in TCC samples

Genes (27):
ARF3, BIRC2, BIRC5, CDH13, DCN, DUSP1, DYRK1A, EPHA4, EPHB1, FABP5, FN1, GLI3, GNB5, GSTM1, ITGA6, LTBP1, MAP3K7, MARCKSL1, MBNL2, MFN1, MMP16, PRKAA2, PTP4A1, S100P, SFRP2,
SNX1, VIM
